Organism: Homo sapiens
Source: Enrichr library Rare Diseases AutoRIF Gene Lists
Set type: genes associated with a disease
Resource: https://amp.pharm.mssm.edu/geneshot/

Genes (33):
- ABO (ABO, alpha 1-3-N-acetylgalactosaminyltransferase and alpha 1-3-galactosyltransferase)
- AIRE (autoimmune regulator)
- CAPS (calcyphosine)
- CAPS2 (calcyphosine 2)
- CD2 (CD2 molecule)
- CD4 (CD4 molecule)
- CTNS (cystinosin, lysosomal cystine transporter)
- FAP (fibroblast activation protein alpha)
- FES (FES proto-oncogene, tyrosine kinase)
- GJA1 (gap junction protein alpha 1)
- GJB2 (gap junction protein beta 2)
- GJB3 (gap junction protein beta 3)
- GJB4 (gap junction protein beta 4)
- GJB5 (gap junction protein beta 5)
- GJB6 (gap junction protein beta 6)
- IK (IK cytokine)
- IL1RN (interleukin 1 receptor antagonist)
- INA (internexin neuronal intermediate filament protein alpha)
- KL (klotho)
- KY (kyphoscoliosis peptidase)
- MKI67 (marker of proliferation Ki-67)
- NAV1 (neuron navigator 1)
- NLRP3 (NLR family pyrin domain containing 3)
- NTRK1 (neurotrophic receptor tyrosine kinase 1)
- PALM (paralemmin)
- PAX6 (paired box 6)
- PCNA (proliferating cell nuclear antigen)
- SCD (stearoyl-CoA desaturase)
- SCN9A (sodium voltage-gated channel alpha subunit 9)
- SERPING1 (serpin family G member 1)
- TGFB1 (transforming growth factor beta 1)
- TTR (transthyretin)
- UBIAD1 (UbiA prenyltransferase domain containing 1)

Set: Keratitis hereditary
